Organism: Homo sapiens
Source: Probes & Drugs

Targets (5):
- F2 (coagulation factor II, thrombin): biochemical pActivity 6.7
- FTL (ferritin light chain): biochemical pActivity 4.55
- MAPT (microtubule associated protein tau): biochemical pActivity 5.75
- HPGD (15-hydroxyprostaglandin dehydrogenase): biochemical pActivity 4.55
- RAB9A (RAB9A, member RAS oncogene family): biochemical pActivity 5.45

Compound: PD233468
